Relations of Homo sapiens GYPE in curated interaction databases, through Pathway Commons

GYPE interacts with DYNLL1 (BioGRID) [PMID 14760703]; TRIM63 (IntAct) [PMID 31391242].